Organism: Mus musculus
Source: ChIP-Atlas target genes
Method: ChIP-seq peaks within 1 kb of the transcription start site, averaged over public experiments; at most 1,000 genes are listed

Genes ranked by mean peak score (7):
2610042L04Rik, Gm3667, Gm13276, Timmdc1, Pgk1, Gm2237, Sfi1

Factor: Safb2 (scaffold attachment factor B2)
